Organism: Homo sapiens
Source: ChEA3, GTEx co-expression library
Content: the 300 genes whose expression follows the factor's most closely across GTEx samples

Co-expressed genes (300):
GPR4, SPRY4, MMP19, CSRNP1, CD93, CHSY1, SERTAD1, DCUN1D3, DLC1, SOCS3, MAP3K8, FAM110D, PPP1R15B, LRRC32, MIR22HG, GADD45B, COL4A1, GFPT2, ERG, SNORD10, SLFN11, DUSP6, TMEM255B, SOX17, SELP,
IL1R1, SNORA52, ETS1, NXT1, MSN, ADAMTS15, ARHGEF15, PLEKHG2, ESAM, SH2B3, MEDAG, NPR1, SOX18, FAM241A, COL4A2-AS1, ID3, SNORA48, C1QTNF1, TIMP4, SRPX, TAMALIN, MAFF, RBMS2, IL3RA, PLXND1,
ADGRL4, ADAMTS4, GJA4, PLAU, PEX11B, ENG, MT1A, MMRN2, SCARF1, CCL2, RAB20, PLK3, RASIP1, FGD5, IL6, PPARG, CCNL1, ATP13A3, RNF122, TMEM35B, NFIL3, RAP1B, RBMS1, TMEM204, ID1,
ADAMTS9, STARD8, SPAAR, OSMR, TGFBR2, LIF, ECSCR, CEBPB, CALCRL, CDC42EP2, THBD, ROBO4, STING1, ARHGAP31, SNHG15, SRPX2, ICAM2, SHC1, CCDC71L, KDM6B, TRIB1, PRXL2C, VWF, TIE1, CDH5,
KAT14, CTSL, TEK, STOM, PNPLA2, FZD4, NMB, PROCR, CAV2, PLSCR1, SAR1A, PALM2AKAP2, TNFRSF4, NRP1, BCL6B, FNDC3B, CD300LG, PNP, STAT5A, NOTCH4, GPBAR1, HAS1, APOLD1, NOD1, CLCF1,
JUNB, ANGPTL4, BCL3, ICAM1, GARRE1, PTGIR, SNORD83B, ADGRF5, VAMP5, KDR, TINAGL1, CCRL2, PTPRG, SAT1, HEG1, ARID5A, ELK3, NEDD9, NOCT, ACOT9, PML, ZFP36, HOXB-AS1, IL15RA, ANO2,
BMP6, FOSL2, CLIC2, SHE, STEAP4, C1QTNF5, TMEM88, CYYR1, MGAT1, PTPRM, NGF, MT1JP, ENDOV, LSM14B, AIFM2, G0S2, ZNFX1, MTARC1, PTPN12, ESYT1, BTNL9, SNORA70, CIDEA, FAM89A, SKIL,
PCAT19, SERTAD3, CHD1, ARHGDIA, ARAP3, RASA3, MCL1, FADS3, ECE1, TM4SF1, TLNRD1, CDKN1A, TIMP3, COQ10B, TAL1, RBMS3, NUCB1, ARV1, PICALM, ERF, FXYD5, EHD4, KIAA0040, SPHK1, CCNH,
TNFRSF1A, ZC3H8, VEGFC, PLSCR3, ADIPOQ, IFITM3, MYADM, PLAUR, RELA, COL4A2, FOLR2, HAPLN3, MT1M, PPP1R15A, PKN3, ZNF792, RARA, LRRC8C, TSPAN4, S1PR1, RAMP3, RAMP2, BTBD19, SLC19A3, CLCN3,
DIPK2B, TFE3, SMAD6, SMAD7, ANXA5, SLC66A1LP, CD36, ADCY4, LGALS12, VPS50, SBNO2, BTRC, PLPP1, KANK3, CPNE8, SYNE3, ADAMTS1, FABP4, RASSF1, APOL3, CEMIP2, SOCS2, PXDN, SELE, GRK5,
NAP1L4, STAT3, CD63, MAPK1IP1L, EMCN, LATS2, DOCK11, HBEGF, CLEC1A, ARL13B, CALHM2, APOL6, AQP7, CBLB, GIMAP5, SLC25A32, IL10, TCN2, ARFGAP2, RGS3, MOCS1, COL4A2-AS2, SERPING1, LYVE1, EIF4A1,
GGT5, PTPRB, HNRNPUL2, PDPK1, UAP1, CD151, TRARG1, LINC01140, VPS26B, HEXA, IGF1, RIPOR1, AOC3, HID1-AS1, EPAS1, FOSL1, PPRC1, TPD52, PSME3IP1, MEST, FBXW4P1, FBXO45, MT2A, TAB1, PIK3R3

Transcription factor: SNAI1 (snail family transcriptional repressor 1)
